GO term: enzyme regulator activity
Species: Aspergillus nidulans FGSC A4
Database: Gene Ontology annotations
Description: A molecular function regulator that modulates a catalytic activity.
Identifier: GO:0030234
Synonyms: catalytic regulator activity; enzyme modulator
Parent terms: is a molecular function regulator activity
Child terms with annotated genes: enzyme inhibitor activity (22); enzyme activator activity (97); kinase regulator activity (41); phosphatase regulator activity (20); ornithine decarboxylase regulator activity (1); ligase regulator activity (1); ubiquitin-protein transferase regulator activity (4); nucleoside-triphosphatase regulator activity (107); peptidase regulator activity (8); inositol phosphoceramide synthase regulator activity (1); methyltransferase regulator activity (1); acetolactate synthase regulator activity (1)
Aspect: molecular function
Evidence codes: IBA biological aspect of ancestor; IEA electronic annotation

Genes annotated directly (3):
- ANIA_11234 (dolichol phosphate-mannose biosynthesis regulatory protein): enables, IBA; IEA
- ANIA_02487 (actin-related protein ARP5): enables, IBA; IEA
- ANIA_04430 (acetolactate synthase regulatory subunit): enables, IBA; IEA

Genes annotated directly: enables, IEA (7):
- ANIA_00167 (translation initiation factor eIF2B subunit alpha)
- ANIA_01700 (proteasome regulatory particle base subunit RPN2)
- ANIA_06864 (translation initiation factor eIF2B subunit delta)
- ANIA_10020 (proteasome regulatory particle base subunit RPN1)
- ANIA_10337 (proteasome regulatory particle lid subunit RPN3)
- ANIA_10533 (putative alpha,alpha-trehalose phosphate synthase subunit TPS3)
- rai1

Genes annotated directly: enables, IBA (4):
- ANIA_06349 (tRNA methylation protein TRM732)
- ANIA_08032 (dTDP-4-dehydrorhamnose reductase family protein)
- ANIA_10585 (cytochrome c oxidase subunit VIa)
- camA

Further genes annotated to more specific terms (205):
asf1, ANIA_02965, ANIA_10459, ANIA_04453, ANIA_11038, ANIA_02130, ANIA_04169, iml1, ANIA_00281, ANIA_01980, ANIA_00655, ANIA_02874, ANIA_05631, rhbA, rom2, ANIA_01545, ANIA_04795, ANIA_03643, ANIA_06618, pkaR, atg13, ANIA_10442, atg17, ANIA_03438, sec23,
ANIA_01025, ANIA_01272, ANIA_00573, ANIA_05125, pxr1, ANIA_07742, fes1, ANIA_06033, ANIA_07746, ANIA_03625, ANIA_05607, ANIA_00475, ANIA_08404, ANIA_06191, ANIA_11500, ANIA_06590, ANIA_10743, ANIA_00108, ANIA_01762, ANIA_01669, ANIA_02208, rgd1, sskA, ANIA_10721, ANIA_00463,
ANIA_05677, ANIA_01383, AN11010, ANIA_04045, ANIA_10882, ANIA_05592, ANIA_01474, ANIA_04471, ANIA_04537, cnaB, ANIA_07783, nimE, ANIA_05814, ANIA_05341, ANIA_09448, ANIA_05708, ANIA_06312, ANIA_00120, ANIA_04862, ANIA_07750, ANIA_08853, ANIA_00439, ANIA_01096, ANIA_03094, ANIA_06573,
ANIA_04314, ANIA_01629, ANIA_08828, ANIA_01661, ANIA_01162, ANIA_01931, ANIA_00978, ANIA_08234, ANIA_06067, ANIA_03628, ANIA_03726, ANIA_02514, ANIA_04036, ANIA_05617, ANIA_00163, ANIA_11127, ANIA_06337, ANIA_00113, ANIA_10734, grpE, ANIA_01382, ANIA_03092, rgsA, rrd2, ANIA_09424,
flbA, ANIA_06978, ANIA_05787, cpcB, ANIA_10546, ANIA_09086, creC, ANIA_02222, ANIA_07650, ANIA_05920, ANIA_01248, ANIA_00846, ssn8, ANIA_09467, ANIA_02211, ANIA_03678, ANIA_01104, ANIA_06709, ANIA_01038, snf4, pex12, ANIA_06120, ANIA_03937, ANIA_00575, ANIA_04349,
ANIA_01370, ANIA_04890, ANIA_03746, ANIA_01982, ANIA_10355, ANIA_00112, ANIA_05481, ANIA_00813, hymA, get3, ANIA_10474, hsp88, ANIA_02141, ANIA_04369, ANIA_01400, ANIA_10140, ANIA_04274, ANIA_07576, ANIA_04759, ANIA_00417, ANIA_03755, ANIA_04998, ANIA_04984, pre1, ANIA_06288,
ANIA_07719, ANIA_05895, ANIA_00449, rpp1, mon1, ANIA_03659, ANIA_00847, ANIA_10470, ANIA_04981, ANIA_10853, cbpA, ANIA_07352, ANIA_00232, ANIA_01344, ANIA_02137, ANIA_01779, ANIA_00453, ANIA_03446, ANIA_10741, ANIA_01280, ANIA_10640, ANIA_03159, ANIA_05407, ANIA_00906, ANIA_07432,
ANIA_09164, ANIA_03135, ANIA_09413, ANIA_10076, ANIA_09463, ANIA_05739, ANIA_06289, ANIA_07626, ANIA_02081, ANIA_03752, ANIA_03795, ANIA_05443, phoB, ANIA_07601, pup3, ANIA_10088, ANIA_04598, ANIA_07444, rrd1, nap1, ANIA_02144, ANIA_00814, agaA, ANIA_10826, ANIA_01335,
pfy1, bcp1, ANIA_06533, ANIA_03735, ANIA_01283
